GOBP_PATTERN_SPECIFICATION_PROCESS
Homo sapiens, MSigDB 2026.2.Hs, GO biological process

pattern specification process

Exact source: GO:0007389

Members (277):
SOX17, CIROZ, PIERCE2, DDIT3, HOXA5, ERBB4, WNT7A, ASCL1, FOLR1, NBL1, TGFBR1, COBL, HOXA6, OFD1, DCANP1, SMAD1, CIROP, HOXB7, TDRKH, TDRD1, FOXA2, C3, CFC1B, GALNT11, ACVR1,
BMPR1A, HOXB6, FGFR2, HAND1, WNT5A, TBX20, SMO, BCOR, TASOR, ENKUR, KRIT1, IRX2, DNAAF4, TBX18, FBXL15, MMP21, SFRP1, ISL1, NKD1, APC2, ODAD3, DSP, DNAI1, HOXA7, CNOT3,
KIF3B, GATA4, HOXD11, BICC1, PAX8, HHEX, TGFBR2, HOXD4, TAF10, IFT122, HOXA4, NOG, BMP2, NKX2-5, DNAAF1, SEMA3F, PKD1L1, CFC1, FOXC2, CRIPTO, MEIS2, DKK1, CDX4, DNAAF19, SMAD2,
WNT11, HOXB4, OOEP, PBX3, AIDA, HOXA9, NODAL, NOTCH2, RNF207, ODAD2, HOXD3, SIX2, CFAP45, PCSK5, HEY1, FOXH1, LEFTY1, ZIC1, HOXD8, IRX4, GLI2, TCAP, TLL2, BBS7, MID1,
NKX3-1, NEUROG1, MEGF8, LRP2, RIPPLY1, LEFTY2, HOXB3, SMAD5, MEIS1, PKD2, TBX2, ACVRL1, HOXB1, PLD6, DNAH5, RELN, SOSTDC1, NEK8, WNT1, FOXD1, DVL2, HOXC5, IHH, AXIN2, CAPRIN2,
ZIC3, FOXB1, PAX2, NRP1, HOXB9, LMX1B, BHLHE41, NCLN, ASB2, FOXJ1, DOP1B, FOXN4, SRF, NOMO3, VANGL2, CRIPTO3, PTCH1, SEMA3C, WNT8A, HES6, CDX1, WNT8B, BASP1, NOMO1, BMP1,
SKI, TBXT, DNAH11, MTF2, PRICKLE1, SETDB2, HES5, ROBO1, MEIS3P1, ATP6AP2, DSCAML1, PPP2R3A, TIFAB, CITED2, GREM1, TDRD6, MKKS, RIPPLY3, DNAI2, POU5F1, KDM2B, ROBO2, TIGD5, IRX3, BMP4,
MESP1, ODAD4, MICOS10-NBL1, DNAAF11, SHH, NDRG4, HOXA3, DAND5, HOXC9, SIX1, MEF2C, TDRD7, MDFI, TTC8, MESP2, GATA5, WT1, GPR161, FOXC1, CHRD, BBS4, ARL6, HELT, FGF8, DVL1,
BMI1, SSBP3, NRP2, HOXB5, WNT2B, CRAMP1, SIX3, C1QA, BHLHE40, WLS, MFNG, ITGAM, TBX3, CRB2, CELSR2, RFNG, SMAD6, NTF4, NPHP3, CXXC4, MEIS3, LFNG, IRX1, BBS5, STC1,
HES7, HES3, HOXC6, BMPR2, APLNR, DLL4, HEY2, PLXNA2, CCDC39, NOTCH1, CYP26C1, CCDC40, PITX2, OSR1, CFAP53, APC, CFAP52, DAW1, RIPPLY2, TLL1, RFX3, PIERCE1, TMEM107, HES4, HOXD9,
SHROOM3, HES2, OSR2, SOX18, CDX2, HOXA11, CYP26B1, WNT7B, LHX1, HES1, ARL13B, TBX1, GREM2, TBX5, HOXC4, STIL, MICAL2, DLL1, BMPR1B, TDRD5, ACVR2A, OTX2, CER1, ENG, HEYL,
FZD5, ACVR2B
